V2 vasopressin receptor binding
Mus musculus, Gene Ontology annotations

Binding to a V2 vasopressin receptor.

Identifier: GO:0031896
Parent terms: is a vasopressin receptor binding
Aspect: molecular function
Evidence codes: ISO sequence orthology

Genes annotated directly (1):
- Arrb1 (arrestin, beta 1): enables, ISO
